Left Middle Cerebral Artery Infarction
Homo sapiens, DisGeNET, all sources

UMLS: C0751846
Class: Disease or Syndrome

Score 0.3 or more (34):
- ADORA1 (adenosine A1 receptor)
- ALOX5 (arachidonate 5-lipoxygenase)
- ATF3 (activating transcription factor 3)
- C3 (complement C3)
- SERPINH1 (serpin family H member 1)
- EDN1 (endothelin 1)
- FOS (Fos proto-oncogene, AP-1 transcription factor subunit)
- GABRA6 (gamma-aminobutyric acid type A receptor subunit alpha6)
- CXCL2 (C-X-C motif chemokine ligand 2)
- HSPD1 (heat shock protein family D (Hsp60) member 1)
- ICAM1 (intercellular adhesion molecule 1)
- IGF1 (insulin like growth factor 1)
- IL1B (interleukin 1 beta)
- IL6 (interleukin 6)
- IL6ST (interleukin 6 cytokine family signal transducer)
- CXCR2 (C-X-C motif chemokine receptor 2)
- IL11 (interleukin 11)
- JUNB (JunB proto-oncogene, AP-1 transcription factor subunit)
- MMP9 (matrix metallopeptidase 9)
- NGF (nerve growth factor)
- PLAT (plasminogen activator, tissue type)
- PLAU (plasminogen activator, urokinase)
- PLD1 (phospholipase D1)
- S100A5 (S100 calcium binding protein A5)
- CCL2 (C-C motif chemokine ligand 2)
- CCL7 (C-C motif chemokine ligand 7)
- SOD2 (superoxide dismutase 2)
- STAT3 (signal transducer and activator of transcription 3)
- TNFAIP6 (TNF alpha induced protein 6)
- XDH (xanthine dehydrogenase)
- FGF21 (fibroblast growth factor 21)
- IL22 (interleukin 22)
- SMOX (spermine oxidase)
- SPHK2 (sphingosine kinase 2)

Score 0.1 to 0.3 (1):
- IL6R (interleukin 6 receptor)
